Set: 20460173-ImmPortInterleukins
Species: Homo sapiens
Database: Harmonizome dataset GeneSigDB Published Gene Signatures
Study: PMID:20460173
Link: http://genesigdb.org/genesigdb/signaturedetail.jsp?signatureId=20460173-ImmPortInterleukins
Set type: PubMedID
Association: gene-PubMedID associations by PubMedID of publication reporting gene signature
Measurement: association by data aggregation

Genes (47):
- CXCL8 (C-X-C motif chemokine ligand 8)
- IFNL1 (interferon lambda 1)
- IFNL2 (interferon lambda 2)
- IFNL3 (interferon lambda 3)
- IL11 (interleukin 11)
- IL12A (interleukin 12A)
- IL12B (interleukin 12B)
- IL13 (interleukin 13)
- IL15 (interleukin 15)
- IL16 (interleukin 16)
- IL17A (interleukin 17A)
- IL17B (interleukin 17B)
- IL17C (interleukin 17C)
- IL17D (interleukin 17D)
- IL17F (interleukin 17F)
- IL18 (interleukin 18)
- IL19 (interleukin 19)
- IL1A (interleukin 1 alpha)
- IL1B (interleukin 1 beta)
- IL1RN (interleukin 1 receptor antagonist)
- IL2 (interleukin 2)
- IL20 (interleukin 20)
- IL21 (interleukin 21)
- IL22 (interleukin 22)
- IL23A (interleukin 23 subunit alpha)
- IL24 (interleukin 24)
- IL25 (interleukin 25)
- IL26 (interleukin 26)
- IL27 (interleukin 27)
- IL3 (interleukin 3)
- IL31 (interleukin 31)
- IL32 (interleukin 32)
- IL33 (interleukin 33)
- IL34 (interleukin 34)
- IL36A (interleukin 36 alpha)
- IL36B (interleukin 36 beta)
- IL36G (interleukin 36 gamma)
- IL36RN (interleukin 36 receptor antagonist)
- IL37 (interleukin 37)
- IL38 (interleukin 38)
- IL4 (interleukin 4)
- IL5 (interleukin 5)
- IL6 (interleukin 6)
- IL6ST (interleukin 6 cytokine family signal transducer)
- IL7 (interleukin 7)
- IL9 (interleukin 9)
- TXLNA (taxilin alpha)
